double-stranded RNA binding (GO:0003725)
Homo sapiens, miEAA, GO Annotations indirect mature

microRNAs (1213):
hsa-let-7a-3p, hsa-let-7a-5p, hsa-let-7b-3p, hsa-let-7b-5p, hsa-let-7c-3p, hsa-let-7c-5p, hsa-let-7d-5p, hsa-let-7e-5p, hsa-let-7f-1-3p, hsa-let-7f-2-3p, hsa-let-7f-5p, hsa-let-7g-5p, hsa-let-7i-5p, hsa-miR-1-3p, hsa-miR-100-3p, hsa-miR-101-3p, hsa-miR-103a-3p, hsa-miR-106a-3p, hsa-miR-106a-5p, hsa-miR-106b-5p, hsa-miR-107, hsa-miR-10a-5p, hsa-miR-10b-3p, hsa-miR-10b-5p, hsa-miR-1178-3p,
hsa-miR-1183, hsa-miR-1184, hsa-miR-1185-1-3p, hsa-miR-1185-2-3p, hsa-miR-1193, hsa-miR-1199-5p, hsa-miR-1200, hsa-miR-1207-5p, hsa-miR-122-5p, hsa-miR-1224-3p, hsa-miR-1225-5p, hsa-miR-1226-3p, hsa-miR-1226-5p, hsa-miR-1227-3p, hsa-miR-1228-3p, hsa-miR-1229-3p, hsa-miR-122b-5p, hsa-miR-1233-5p, hsa-miR-1234-3p, hsa-miR-1236-3p, hsa-miR-1237-3p, hsa-miR-1237-5p, hsa-miR-1238-3p, hsa-miR-1238-5p, hsa-miR-124-3p,
hsa-miR-1245a, hsa-miR-1245b-3p, hsa-miR-1247-3p, hsa-miR-1248, hsa-miR-1249-5p, hsa-miR-1251-3p, hsa-miR-1251-5p, hsa-miR-1252-3p, hsa-miR-1252-5p, hsa-miR-1255a, hsa-miR-1255b-5p, hsa-miR-125a-3p, hsa-miR-125a-5p, hsa-miR-125b-5p, hsa-miR-126-5p, hsa-miR-1260a, hsa-miR-1260b, hsa-miR-1262, hsa-miR-1263, hsa-miR-1266-3p, hsa-miR-1266-5p, hsa-miR-1270, hsa-miR-1272, hsa-miR-1273h-5p, hsa-miR-1275,
hsa-miR-1277-5p, hsa-miR-1278, hsa-miR-128-3p, hsa-miR-1281, hsa-miR-1284, hsa-miR-1286, hsa-miR-1287-5p, hsa-miR-129-5p, hsa-miR-1293, hsa-miR-1295a, hsa-miR-1295b-3p, hsa-miR-1296-5p, hsa-miR-1297, hsa-miR-1298-3p, hsa-miR-1299, hsa-miR-1301-3p, hsa-miR-1301-5p, hsa-miR-1302, hsa-miR-1304-3p, hsa-miR-1305, hsa-miR-1306-5p, hsa-miR-1307-3p, hsa-miR-130a-3p, hsa-miR-130b-3p, hsa-miR-130b-5p,
hsa-miR-132-3p, hsa-miR-1321, hsa-miR-1322, hsa-miR-1324, hsa-miR-133a-3p, hsa-miR-134-5p, hsa-miR-1343-3p, hsa-miR-1343-5p, hsa-miR-135a-5p, hsa-miR-135b-5p, hsa-miR-136-5p, hsa-miR-137-3p, hsa-miR-138-2-3p, hsa-miR-138-5p, hsa-miR-139-3p, hsa-miR-140-3p, hsa-miR-142-3p, hsa-miR-143-3p, hsa-miR-143-5p, hsa-miR-144-3p, hsa-miR-144-5p, hsa-miR-145-3p, hsa-miR-145-5p, hsa-miR-1468-3p, hsa-miR-146a-3p,
hsa-miR-146a-5p, hsa-miR-146b-5p, hsa-miR-148a-3p, hsa-miR-148a-5p, hsa-miR-148b-3p, hsa-miR-149-3p, hsa-miR-149-5p, hsa-miR-150-3p, hsa-miR-150-5p, hsa-miR-151a-5p, hsa-miR-152-3p, hsa-miR-152-5p, hsa-miR-153-3p, hsa-miR-153-5p, hsa-miR-154-5p, hsa-miR-155-5p, hsa-miR-15a-5p, hsa-miR-15b-5p, hsa-miR-16-1-3p, hsa-miR-16-2-3p, hsa-miR-16-5p, hsa-miR-17-3p, hsa-miR-17-5p, hsa-miR-181a-5p, hsa-miR-181b-2-3p,
hsa-miR-181b-3p, hsa-miR-181b-5p, hsa-miR-181c-5p, hsa-miR-181d-5p, hsa-miR-182-3p, hsa-miR-182-5p, hsa-miR-1825, hsa-miR-1827, hsa-miR-183-3p, hsa-miR-183-5p, hsa-miR-184, hsa-miR-185-3p, hsa-miR-185-5p, hsa-miR-186-3p, hsa-miR-186-5p, hsa-miR-187-5p, hsa-miR-188-3p, hsa-miR-188-5p, hsa-miR-18a-3p, hsa-miR-18a-5p, hsa-miR-1909-3p, hsa-miR-190a-3p, hsa-miR-1910-3p, hsa-miR-1911-3p, hsa-miR-1911-5p,
hsa-miR-1914-3p, hsa-miR-1915-3p, hsa-miR-192-3p, hsa-miR-192-5p, hsa-miR-193b-3p, hsa-miR-193b-5p, hsa-miR-194-3p, hsa-miR-194-5p, hsa-miR-195-3p, hsa-miR-195-5p, hsa-miR-196a-5p, hsa-miR-197-3p, hsa-miR-1976, hsa-miR-198, hsa-miR-199a-5p, hsa-miR-19a-3p, hsa-miR-19b-3p, hsa-miR-200a-3p, hsa-miR-200b-3p, hsa-miR-200c-3p, hsa-miR-202-5p, hsa-miR-203a-3p, hsa-miR-203b-3p, hsa-miR-204-3p, hsa-miR-204-5p,
hsa-miR-2053, hsa-miR-20a-3p, hsa-miR-20a-5p, hsa-miR-20b-5p, hsa-miR-21-5p, hsa-miR-210-3p, hsa-miR-211-5p, hsa-miR-2113, hsa-miR-2114-3p, hsa-miR-2115-3p, hsa-miR-2115-5p, hsa-miR-2117, hsa-miR-212-3p, hsa-miR-212-5p, hsa-miR-214-3p, hsa-miR-214-5p, hsa-miR-215-5p, hsa-miR-216b-3p, hsa-miR-217-5p, hsa-miR-218-5p, hsa-miR-219a-2-3p, hsa-miR-219a-5p, hsa-miR-219b-3p, hsa-miR-22-3p, hsa-miR-221-3p,
hsa-miR-222-3p, hsa-miR-223-5p, hsa-miR-224-3p, hsa-miR-2276-3p, hsa-miR-2277-3p, hsa-miR-2392, hsa-miR-23a-3p, hsa-miR-23a-5p, hsa-miR-23b-3p, hsa-miR-23b-5p, hsa-miR-23c, hsa-miR-24-1-5p, hsa-miR-24-2-5p, hsa-miR-24-3p, hsa-miR-2467-3p, hsa-miR-2467-5p, hsa-miR-25-3p, hsa-miR-2681-5p, hsa-miR-2682-5p, hsa-miR-26a-5p, hsa-miR-26b-5p, hsa-miR-27a-3p, hsa-miR-27b-3p, hsa-miR-296-3p, hsa-miR-296-5p,
hsa-miR-298, hsa-miR-29a-3p, hsa-miR-29a-5p, hsa-miR-29b-3p, hsa-miR-29c-3p, hsa-miR-300, hsa-miR-301a-3p, hsa-miR-301a-5p, hsa-miR-301b-3p, hsa-miR-301b-5p, hsa-miR-302a-3p, hsa-miR-302b-3p, hsa-miR-302b-5p, hsa-miR-302c-3p, hsa-miR-302c-5p, hsa-miR-302d-3p, hsa-miR-302d-5p, hsa-miR-302e, hsa-miR-302f, hsa-miR-3074-5p, hsa-miR-30a-3p, hsa-miR-30a-5p, hsa-miR-30b-3p, hsa-miR-30b-5p, hsa-miR-30c-1-3p,
hsa-miR-30c-2-3p, hsa-miR-30c-5p, hsa-miR-30d-3p, hsa-miR-30d-5p, hsa-miR-30e-3p, hsa-miR-30e-5p, hsa-miR-31-3p, hsa-miR-31-5p, hsa-miR-3117-5p, hsa-miR-3118, hsa-miR-3120-3p, hsa-miR-3121-3p, hsa-miR-3123, hsa-miR-3124-3p, hsa-miR-3125, hsa-miR-3126-5p, hsa-miR-3127-3p, hsa-miR-3133, hsa-miR-3134, hsa-miR-3135b, hsa-miR-3136-5p, hsa-miR-3144-5p, hsa-miR-3148, hsa-miR-3150a-3p, hsa-miR-3151-5p,
hsa-miR-3154, hsa-miR-3155a, hsa-miR-3155b, hsa-miR-3156-3p, hsa-miR-3158-5p, hsa-miR-3161, hsa-miR-3163, hsa-miR-3164, hsa-miR-3165, hsa-miR-3166, hsa-miR-3167, hsa-miR-3170, hsa-miR-3175, hsa-miR-3180-5p, hsa-miR-3183, hsa-miR-3185, hsa-miR-3191-3p, hsa-miR-3191-5p, hsa-miR-3192-5p, hsa-miR-3194-5p, hsa-miR-3197, hsa-miR-32-5p, hsa-miR-320a-3p, hsa-miR-320c, hsa-miR-320e,
hsa-miR-323a-3p, hsa-miR-324-3p, hsa-miR-324-5p, hsa-miR-325, hsa-miR-326, hsa-miR-328-3p, hsa-miR-328-5p, hsa-miR-329-3p, hsa-miR-329-5p, hsa-miR-330-3p, hsa-miR-331-3p, hsa-miR-335-3p, hsa-miR-335-5p, hsa-miR-338-3p, hsa-miR-33a-3p, hsa-miR-33a-5p, hsa-miR-33b-5p, hsa-miR-340-5p, hsa-miR-342-3p, hsa-miR-345-3p, hsa-miR-34a-3p, hsa-miR-34a-5p, hsa-miR-34b-3p, hsa-miR-34b-5p, hsa-miR-34c-3p,
hsa-miR-3605-3p, hsa-miR-3605-5p, hsa-miR-3606-3p, hsa-miR-3609, hsa-miR-361-5p, hsa-miR-3611, hsa-miR-3613-3p, hsa-miR-3613-5p, hsa-miR-3614-5p, hsa-miR-3616-3p, hsa-miR-3616-5p, hsa-miR-3619-3p, hsa-miR-3619-5p, hsa-miR-362-3p, hsa-miR-3620-3p, hsa-miR-3622a-3p, hsa-miR-3622b-3p, hsa-miR-3622b-5p, hsa-miR-363-3p, hsa-miR-363-5p, hsa-miR-3646, hsa-miR-3649, hsa-miR-3652, hsa-miR-365a-3p, hsa-miR-365b-3p,
hsa-miR-3660, hsa-miR-3662, hsa-miR-3663-5p, hsa-miR-3664-3p, hsa-miR-3664-5p, hsa-miR-3665, hsa-miR-3666, hsa-miR-3667-3p, hsa-miR-3668, hsa-miR-367-3p, hsa-miR-3672, hsa-miR-3674, hsa-miR-3675-3p, hsa-miR-3675-5p, hsa-miR-3678-3p, hsa-miR-3680-3p, hsa-miR-3688-3p, hsa-miR-3689a-3p, hsa-miR-3689b-3p, hsa-miR-3689c, hsa-miR-3689d, hsa-miR-369-3p, hsa-miR-3690, hsa-miR-3691-3p, hsa-miR-3691-5p,
hsa-miR-3692-5p, hsa-miR-370-3p, hsa-miR-3714, hsa-miR-372-3p, hsa-miR-373-3p, hsa-miR-374a-5p, hsa-miR-374b-3p, hsa-miR-374b-5p, hsa-miR-375-3p, hsa-miR-376a-3p, hsa-miR-376a-5p, hsa-miR-377-3p, hsa-miR-377-5p, hsa-miR-378a-3p, hsa-miR-378a-5p, hsa-miR-381-3p, hsa-miR-382-3p, hsa-miR-382-5p, hsa-miR-383-3p, hsa-miR-3908, hsa-miR-3910, hsa-miR-3916, hsa-miR-3918, hsa-miR-3919, hsa-miR-3920,
hsa-miR-3921, hsa-miR-3924, hsa-miR-3926, hsa-miR-3928-3p, hsa-miR-3929, hsa-miR-3934-5p, hsa-miR-3940-5p, hsa-miR-3941, hsa-miR-3942-3p, hsa-miR-3942-5p, hsa-miR-3945, hsa-miR-3973, hsa-miR-3978, hsa-miR-410-3p, hsa-miR-411-5p, hsa-miR-412-3p, hsa-miR-421, hsa-miR-423-3p, hsa-miR-423-5p, hsa-miR-424-5p, hsa-miR-425-5p, hsa-miR-4252, hsa-miR-4256, hsa-miR-4263, hsa-miR-4265,
hsa-miR-4266, hsa-miR-4267, hsa-miR-4268, hsa-miR-4270, hsa-miR-4272, hsa-miR-4277, hsa-miR-4278, hsa-miR-4279, hsa-miR-4280, hsa-miR-4282, hsa-miR-4283, hsa-miR-4284, hsa-miR-4287, hsa-miR-429, hsa-miR-4294, hsa-miR-4295, hsa-miR-4296, hsa-miR-4298, hsa-miR-4300, hsa-miR-4306, hsa-miR-4308, hsa-miR-4310, hsa-miR-4311, hsa-miR-4312, hsa-miR-4314,
hsa-miR-4318, hsa-miR-4319, hsa-miR-432-3p, hsa-miR-432-5p, hsa-miR-4322, hsa-miR-4326, hsa-miR-4328, hsa-miR-433-3p, hsa-miR-4330, hsa-miR-4420, hsa-miR-4422, hsa-miR-4424, hsa-miR-4428, hsa-miR-4430, hsa-miR-4432, hsa-miR-4433a-3p, hsa-miR-4433b-3p, hsa-miR-4434, hsa-miR-4435, hsa-miR-4436b-3p, hsa-miR-4438, hsa-miR-4439, hsa-miR-4441, hsa-miR-4445-5p, hsa-miR-4447,
hsa-miR-4448, hsa-miR-4452, hsa-miR-4465, hsa-miR-4466, hsa-miR-4468, hsa-miR-4472, hsa-miR-4476, hsa-miR-4478, hsa-miR-4480, hsa-miR-4482-3p, hsa-miR-4483, hsa-miR-4485-5p, hsa-miR-4488, hsa-miR-4489, hsa-miR-4495, hsa-miR-449b-3p, hsa-miR-449c-5p, hsa-miR-4505, hsa-miR-4507, hsa-miR-4509, hsa-miR-4510, hsa-miR-4513, hsa-miR-4514, hsa-miR-4516, hsa-miR-4518,
hsa-miR-452-5p, hsa-miR-4522, hsa-miR-4524a-3p, hsa-miR-4524b-3p, hsa-miR-4525, hsa-miR-4526, hsa-miR-4528, hsa-miR-4530, hsa-miR-4531, hsa-miR-4534, hsa-miR-4536-3p, hsa-miR-4536-5p, hsa-miR-454-3p, hsa-miR-455-3p, hsa-miR-4632-5p, hsa-miR-4633-3p, hsa-miR-4634, hsa-miR-4635, hsa-miR-4638-5p, hsa-miR-4639-3p, hsa-miR-4641, hsa-miR-4643, hsa-miR-4644, hsa-miR-4645-5p, hsa-miR-4646-5p,
hsa-miR-4648, hsa-miR-4649-3p, hsa-miR-4652-3p, hsa-miR-4652-5p, hsa-miR-4653-5p, hsa-miR-4654, hsa-miR-4659a-3p, hsa-miR-4659b-3p, hsa-miR-466, hsa-miR-4660, hsa-miR-4662a-5p, hsa-miR-4663, hsa-miR-4665-5p, hsa-miR-4666a-3p, hsa-miR-4666a-5p, hsa-miR-4667-5p, hsa-miR-4668-3p, hsa-miR-4668-5p, hsa-miR-4670-3p, hsa-miR-4670-5p, hsa-miR-4672, hsa-miR-4673, hsa-miR-4676-3p, hsa-miR-4676-5p, hsa-miR-4680-5p,
hsa-miR-4682, hsa-miR-4684-5p, hsa-miR-4685-3p, hsa-miR-4686, hsa-miR-4688, hsa-miR-4690-3p, hsa-miR-4690-5p, hsa-miR-4692, hsa-miR-4693-5p, hsa-miR-4694-3p, hsa-miR-4695-5p, hsa-miR-4697-5p, hsa-miR-4698, hsa-miR-4699-3p, hsa-miR-4700-5p, hsa-miR-4701-3p, hsa-miR-4703-5p, hsa-miR-4704-3p, hsa-miR-4705, hsa-miR-4708-5p, hsa-miR-4709-5p, hsa-miR-4710, hsa-miR-4711-3p, hsa-miR-4713-5p, hsa-miR-4714-3p,
hsa-miR-4714-5p, hsa-miR-4715-3p, hsa-miR-4716-3p, hsa-miR-4716-5p, hsa-miR-4717-5p, hsa-miR-4719, hsa-miR-4721, hsa-miR-4722-3p, hsa-miR-4722-5p, hsa-miR-4723-3p, hsa-miR-4723-5p, hsa-miR-4725-5p, hsa-miR-4727-5p, hsa-miR-4728-3p, hsa-miR-4728-5p, hsa-miR-4729, hsa-miR-4731-3p, hsa-miR-4731-5p, hsa-miR-4732-3p, hsa-miR-4733-5p, hsa-miR-4738-3p, hsa-miR-4739, hsa-miR-4740-3p, hsa-miR-4742-3p, hsa-miR-4743-3p,
hsa-miR-4744, hsa-miR-4746-3p, hsa-miR-4753-3p, hsa-miR-4753-5p, hsa-miR-4755-5p, hsa-miR-4756-3p, hsa-miR-4756-5p, hsa-miR-4757-5p, hsa-miR-4760-5p, hsa-miR-4761-3p, hsa-miR-4762-5p, hsa-miR-4763-3p, hsa-miR-4766-3p, hsa-miR-4768-3p, hsa-miR-4768-5p, hsa-miR-4769-3p, hsa-miR-4769-5p, hsa-miR-4770, hsa-miR-4775, hsa-miR-4776-5p, hsa-miR-4777-3p, hsa-miR-4778-3p, hsa-miR-4778-5p, hsa-miR-4779, hsa-miR-4782-3p,
hsa-miR-4785, hsa-miR-4786-5p, hsa-miR-4789-3p, hsa-miR-4789-5p, hsa-miR-4794, hsa-miR-4795-3p, hsa-miR-4795-5p, hsa-miR-4796-3p, hsa-miR-4799-5p, hsa-miR-4801, hsa-miR-4802-5p, hsa-miR-4803, hsa-miR-483-3p, hsa-miR-484, hsa-miR-485-3p, hsa-miR-485-5p, hsa-miR-487a-3p, hsa-miR-491-3p, hsa-miR-492, hsa-miR-493-3p, hsa-miR-495-3p, hsa-miR-495-5p, hsa-miR-497-3p, hsa-miR-497-5p, hsa-miR-498-5p,
hsa-miR-4999-5p, hsa-miR-499a-5p, hsa-miR-5000-5p, hsa-miR-5002-5p, hsa-miR-5003-3p, hsa-miR-5003-5p, hsa-miR-5006-3p, hsa-miR-5007-3p, hsa-miR-5008-3p, hsa-miR-5008-5p, hsa-miR-500a-5p, hsa-miR-501-5p, hsa-miR-5010-3p, hsa-miR-5010-5p, hsa-miR-5011-3p, hsa-miR-5011-5p, hsa-miR-502-5p, hsa-miR-503-5p, hsa-miR-504-3p, hsa-miR-504-5p, hsa-miR-5047, hsa-miR-505-3p, hsa-miR-505-5p, hsa-miR-506-3p, hsa-miR-506-5p,
hsa-miR-508-3p, hsa-miR-5088-3p, hsa-miR-5089-5p, hsa-miR-5094, hsa-miR-510-3p, hsa-miR-510-5p, hsa-miR-5100, hsa-miR-511-5p, hsa-miR-512-3p, hsa-miR-513a-3p, hsa-miR-513b-3p, hsa-miR-513b-5p, hsa-miR-513c-3p, hsa-miR-516a-3p, hsa-miR-516b-3p, hsa-miR-517-5p, hsa-miR-517a-3p, hsa-miR-517b-3p, hsa-miR-517c-3p, hsa-miR-5187-5p, hsa-miR-5192, hsa-miR-5193, hsa-miR-5194, hsa-miR-5196-3p, hsa-miR-5197-3p,
hsa-miR-5197-5p, hsa-miR-519a-3p, hsa-miR-519b-3p, hsa-miR-519c-3p, hsa-miR-519d-3p, hsa-miR-520a-3p, hsa-miR-520a-5p, hsa-miR-520b-3p, hsa-miR-520c-3p, hsa-miR-520d-3p, hsa-miR-520d-5p, hsa-miR-520e-3p, hsa-miR-520f-5p, hsa-miR-520g-3p, hsa-miR-520h, hsa-miR-522-3p, hsa-miR-524-5p, hsa-miR-525-5p, hsa-miR-526b-3p, hsa-miR-526b-5p, hsa-miR-532-3p, hsa-miR-539-3p, hsa-miR-539-5p, hsa-miR-541-3p, hsa-miR-542-3p,
hsa-miR-542-5p, hsa-miR-543, hsa-miR-544a, hsa-miR-545-3p, hsa-miR-545-5p, hsa-miR-548a-5p, hsa-miR-548ab, hsa-miR-548ac, hsa-miR-548ad-5p, hsa-miR-548ae-3p, hsa-miR-548ae-5p, hsa-miR-548ah-5p, hsa-miR-548aj-3p, hsa-miR-548aj-5p, hsa-miR-548ak, hsa-miR-548am-5p, hsa-miR-548an, hsa-miR-548ap-5p, hsa-miR-548aq-3p, hsa-miR-548aq-5p, hsa-miR-548ar-5p, hsa-miR-548as-5p, hsa-miR-548at-5p, hsa-miR-548au-5p, hsa-miR-548av-3p,
hsa-miR-548av-5p, hsa-miR-548aw, hsa-miR-548ay-5p, hsa-miR-548az-5p, hsa-miR-548b-5p, hsa-miR-548bb-3p, hsa-miR-548bb-5p, hsa-miR-548c-3p, hsa-miR-548c-5p, hsa-miR-548d-3p, hsa-miR-548d-5p, hsa-miR-548e-5p, hsa-miR-548f-5p, hsa-miR-548g-3p, hsa-miR-548g-5p, hsa-miR-548h-3p, hsa-miR-548h-5p, hsa-miR-548i, hsa-miR-548j-5p, hsa-miR-548k, hsa-miR-548l, hsa-miR-548n, hsa-miR-548o-5p, hsa-miR-548p, hsa-miR-548s,
hsa-miR-548t-5p, hsa-miR-548v, hsa-miR-548w, hsa-miR-548x-3p, hsa-miR-548x-5p, hsa-miR-548y, hsa-miR-548z, hsa-miR-549a-3p, hsa-miR-550b-3p, hsa-miR-551b-5p, hsa-miR-552-3p, hsa-miR-552-5p, hsa-miR-5571-5p, hsa-miR-5579-5p, hsa-miR-5580-3p, hsa-miR-5580-5p, hsa-miR-5582-5p, hsa-miR-5583-3p, hsa-miR-5586-5p, hsa-miR-5589-5p, hsa-miR-559, hsa-miR-5591-5p, hsa-miR-561-5p, hsa-miR-5680, hsa-miR-5681b,
hsa-miR-5683, hsa-miR-5685, hsa-miR-5688, hsa-miR-5689, hsa-miR-569, hsa-miR-5692a, hsa-miR-5692b, hsa-miR-5692c, hsa-miR-5693, hsa-miR-5697, hsa-miR-5698, hsa-miR-570-3p, hsa-miR-5700, hsa-miR-5701, hsa-miR-5702, hsa-miR-5703, hsa-miR-573, hsa-miR-574-3p, hsa-miR-574-5p, hsa-miR-575, hsa-miR-576-5p, hsa-miR-577, hsa-miR-578, hsa-miR-5787, hsa-miR-580-3p,
hsa-miR-580-5p, hsa-miR-581, hsa-miR-582-5p, hsa-miR-583, hsa-miR-584-3p, hsa-miR-586, hsa-miR-587, hsa-miR-589-3p, hsa-miR-590-3p, hsa-miR-590-5p, hsa-miR-597-3p, hsa-miR-602, hsa-miR-603, hsa-miR-605-3p, hsa-miR-6070, hsa-miR-6071, hsa-miR-6072, hsa-miR-6074, hsa-miR-6077, hsa-miR-6079, hsa-miR-6086, hsa-miR-6088, hsa-miR-6089, hsa-miR-6090, hsa-miR-6124,
hsa-miR-6125, hsa-miR-6127, hsa-miR-6128, hsa-miR-6129, hsa-miR-6130, hsa-miR-6131, hsa-miR-6132, hsa-miR-6133, hsa-miR-6134, hsa-miR-615-3p, hsa-miR-615-5p, hsa-miR-6165, hsa-miR-619-5p, hsa-miR-620, hsa-miR-623, hsa-miR-624-3p, hsa-miR-625-5p, hsa-miR-626, hsa-miR-627-3p, hsa-miR-627-5p, hsa-miR-628-3p, hsa-miR-628-5p, hsa-miR-629-3p, hsa-miR-630, hsa-miR-634,
hsa-miR-636, hsa-miR-640, hsa-miR-642a-3p, hsa-miR-642b-3p, hsa-miR-646, hsa-miR-6499-3p, hsa-miR-6500-3p, hsa-miR-6500-5p, hsa-miR-6502-5p, hsa-miR-6504-3p, hsa-miR-6505-3p, hsa-miR-6506-5p, hsa-miR-6507-5p, hsa-miR-651-3p, hsa-miR-6510-5p, hsa-miR-6511a-3p, hsa-miR-6511a-5p, hsa-miR-6511b-3p, hsa-miR-6511b-5p, hsa-miR-6513-3p, hsa-miR-6514-3p, hsa-miR-6516-3p, hsa-miR-652-3p, hsa-miR-653-5p, hsa-miR-654-5p,
hsa-miR-655-5p, hsa-miR-656-3p, hsa-miR-658, hsa-miR-660-3p, hsa-miR-664a-5p, hsa-miR-664b-5p, hsa-miR-665, hsa-miR-668-3p, hsa-miR-670-3p, hsa-miR-670-5p, hsa-miR-671-5p, hsa-miR-6716-5p, hsa-miR-6719-3p, hsa-miR-6722-3p, hsa-miR-6722-5p, hsa-miR-6726-5p, hsa-miR-6727-3p, hsa-miR-6728-5p, hsa-miR-6729-3p, hsa-miR-6730-3p, hsa-miR-6731-5p, hsa-miR-6732-3p, hsa-miR-6732-5p, hsa-miR-6734-3p, hsa-miR-6734-5p,
hsa-miR-6735-5p, hsa-miR-6736-3p, hsa-miR-6736-5p, hsa-miR-6737-3p, hsa-miR-6738-5p, hsa-miR-6741-3p, hsa-miR-6742-3p, hsa-miR-6742-5p, hsa-miR-6743-5p, hsa-miR-6744-3p, hsa-miR-6745, hsa-miR-6746-5p, hsa-miR-6747-3p, hsa-miR-6747-5p, hsa-miR-6748-5p, hsa-miR-6749-3p, hsa-miR-675-5p, hsa-miR-6750-5p, hsa-miR-6751-3p, hsa-miR-6751-5p, hsa-miR-6752-3p, hsa-miR-6752-5p, hsa-miR-6754-3p, hsa-miR-6754-5p, hsa-miR-6755-3p,
hsa-miR-6755-5p, hsa-miR-6756-3p, hsa-miR-6756-5p, hsa-miR-6757-3p, hsa-miR-6758-3p, hsa-miR-6758-5p, hsa-miR-6759-5p, hsa-miR-6760-3p, hsa-miR-6763-5p, hsa-miR-6764-5p, hsa-miR-6765-5p, hsa-miR-6766-3p, hsa-miR-6766-5p, hsa-miR-6768-3p, hsa-miR-6768-5p, hsa-miR-6769a-5p, hsa-miR-6769b-3p, hsa-miR-6769b-5p, hsa-miR-6770-5p, hsa-miR-6771-3p, hsa-miR-6772-3p, hsa-miR-6776-3p, hsa-miR-6776-5p, hsa-miR-6777-3p, hsa-miR-6777-5p,
hsa-miR-6778-3p, hsa-miR-6778-5p, hsa-miR-6779-5p, hsa-miR-6780a-3p, hsa-miR-6780a-5p, hsa-miR-6781-5p, hsa-miR-6782-3p, hsa-miR-6783-3p, hsa-miR-6783-5p, hsa-miR-6785-5p, hsa-miR-6788-5p, hsa-miR-6790-3p, hsa-miR-6791-3p, hsa-miR-6792-5p, hsa-miR-6793-3p, hsa-miR-6793-5p, hsa-miR-6794-3p, hsa-miR-6794-5p, hsa-miR-6795-5p, hsa-miR-6796-5p, hsa-miR-6797-5p, hsa-miR-6798-5p, hsa-miR-6799-5p, hsa-miR-6800-5p, hsa-miR-6802-5p,
hsa-miR-6803-5p, hsa-miR-6804-5p, hsa-miR-6805-5p, hsa-miR-6807-5p, hsa-miR-6808-3p, hsa-miR-6808-5p, hsa-miR-6809-3p, hsa-miR-6810-5p, hsa-miR-6811-3p, hsa-miR-6811-5p, hsa-miR-6817-5p, hsa-miR-6819-3p, hsa-miR-6820-3p, hsa-miR-6820-5p, hsa-miR-6821-3p, hsa-miR-6822-3p, hsa-miR-6822-5p, hsa-miR-6823-3p, hsa-miR-6824-5p, hsa-miR-6825-5p, hsa-miR-6826-5p, hsa-miR-6827-5p, hsa-miR-6828-3p, hsa-miR-6828-5p, hsa-miR-6829-3p,
hsa-miR-6830-3p, hsa-miR-6830-5p, hsa-miR-6832-3p, hsa-miR-6832-5p, hsa-miR-6833-3p, hsa-miR-6834-3p, hsa-miR-6834-5p, hsa-miR-6835-3p, hsa-miR-6836-5p, hsa-miR-6837-3p, hsa-miR-6838-5p, hsa-miR-6840-3p, hsa-miR-6841-3p, hsa-miR-6842-3p, hsa-miR-6842-5p, hsa-miR-6843-3p, hsa-miR-6844, hsa-miR-6846-5p, hsa-miR-6847-3p, hsa-miR-6848-3p, hsa-miR-6848-5p, hsa-miR-6851-5p, hsa-miR-6852-5p, hsa-miR-6855-3p, hsa-miR-6855-5p,
hsa-miR-6856-3p, hsa-miR-6856-5p, hsa-miR-6857-3p, hsa-miR-6858-3p, hsa-miR-6859-5p, hsa-miR-6861-5p, hsa-miR-6864-3p, hsa-miR-6866-3p, hsa-miR-6866-5p, hsa-miR-6867-3p, hsa-miR-6867-5p, hsa-miR-6868-3p, hsa-miR-6870-5p, hsa-miR-6871-5p, hsa-miR-6873-5p, hsa-miR-6875-3p, hsa-miR-6875-5p, hsa-miR-6876-3p, hsa-miR-6876-5p, hsa-miR-6877-3p, hsa-miR-6878-3p, hsa-miR-6878-5p, hsa-miR-6879-5p, hsa-miR-6880-5p, hsa-miR-6881-3p,
hsa-miR-6883-5p, hsa-miR-6884-5p, hsa-miR-6885-5p, hsa-miR-6886-5p, hsa-miR-6887-3p, hsa-miR-6887-5p, hsa-miR-6889-3p, hsa-miR-6889-5p, hsa-miR-6890-3p, hsa-miR-6891-3p, hsa-miR-6892-5p, hsa-miR-6893-3p, hsa-miR-6893-5p, hsa-miR-6894-5p, hsa-miR-6895-3p, hsa-miR-6895-5p, hsa-miR-7-1-3p, hsa-miR-7-2-3p, hsa-miR-7-5p, hsa-miR-7106-3p, hsa-miR-7106-5p, hsa-miR-7107-5p, hsa-miR-7109-3p, hsa-miR-7109-5p, hsa-miR-7110-5p,
hsa-miR-7111-3p, hsa-miR-7111-5p, hsa-miR-7112-5p, hsa-miR-7113-3p, hsa-miR-7113-5p, hsa-miR-7151-3p, hsa-miR-7152-5p, hsa-miR-7154-5p, hsa-miR-7155-5p, hsa-miR-7157-3p, hsa-miR-7157-5p, hsa-miR-7158-3p, hsa-miR-7158-5p, hsa-miR-7159-3p, hsa-miR-7160-5p, hsa-miR-7162-3p, hsa-miR-7162-5p, hsa-miR-744-5p, hsa-miR-758-3p, hsa-miR-760, hsa-miR-761, hsa-miR-764, hsa-miR-765, hsa-miR-766-3p, hsa-miR-767-3p,
hsa-miR-769-3p, hsa-miR-769-5p, hsa-miR-7843-5p, hsa-miR-7847-3p, hsa-miR-7850-5p, hsa-miR-7977, hsa-miR-802, hsa-miR-8054, hsa-miR-8055, hsa-miR-8061, hsa-miR-8063, hsa-miR-8064, hsa-miR-8065, hsa-miR-8068, hsa-miR-8069, hsa-miR-8075, hsa-miR-8077, hsa-miR-8079, hsa-miR-8081, hsa-miR-8082, hsa-miR-8085, hsa-miR-8087, hsa-miR-8089, hsa-miR-8485, hsa-miR-873-5p,
hsa-miR-875-3p, hsa-miR-876-5p, hsa-miR-877-3p, hsa-miR-877-5p, hsa-miR-885-3p, hsa-miR-888-3p, hsa-miR-889-5p, hsa-miR-891a-3p, hsa-miR-891b, hsa-miR-892a, hsa-miR-892b, hsa-miR-892c-3p, hsa-miR-892c-5p, hsa-miR-9-5p, hsa-miR-920, hsa-miR-924, hsa-miR-92a-1-5p, hsa-miR-92a-2-5p, hsa-miR-92a-3p, hsa-miR-92b-3p, hsa-miR-92b-5p, hsa-miR-93-3p, hsa-miR-93-5p, hsa-miR-935, hsa-miR-936,
hsa-miR-937-5p, hsa-miR-939-3p, hsa-miR-939-5p, hsa-miR-940, hsa-miR-942-3p, hsa-miR-942-5p, hsa-miR-944, hsa-miR-95-5p, hsa-miR-9500, hsa-miR-98-3p, hsa-miR-98-5p, hsa-miR-99a-3p, hsa-miR-99a-5p
